Compound: DINOPROST
Species: Homo sapiens
Database: DGIdb

Targets (8):
- PTGDR (prostaglandin D2 receptor): agonist; GuideToPharmacology, TTD
- PTGDR2 (prostaglandin D2 receptor 2): agonist; GuideToPharmacology, TTD
- PTGER1 (prostaglandin E receptor 1): agonist; GuideToPharmacology, TTD
- PTGER2 (prostaglandin E receptor 2): agonist; GuideToPharmacology, TTD
- PTGER3 (prostaglandin E receptor 3): agonist; GuideToPharmacology, TTD
- PTGER4 (prostaglandin E receptor 4): agonist; GuideToPharmacology, TTD
- PTGFR (prostaglandin F receptor): agonist; GuideToPharmacology, TTD
- TBXA2R (thromboxane A2 receptor): agonist; GuideToPharmacology, TTD
